# myoblast fusion involved in skeletal muscle regeneration (GO:0014905)

Organism: Mus musculus
Source: miEAA, GO Annotations indirect mature

microRNAs (13):
mmu-miR-290a-5p, mmu-miR-301b-3p, mmu-miR-541-5p, mmu-miR-149-5p, mmu-miR-758-3p, mmu-miR-343, mmu-miR-30e-5p, mmu-miR-320-3p, mmu-miR-292a-5p, mmu-miR-216b-5p, mmu-miR-216a-5p, mmu-miR-3473c, mmu-miR-7b-5p
